# SALL1 (spalt like transcription factor 1)

Organism: Homo sapiens
Source: ChEA3, ARCHS4 co-expression library
Content: the 300 genes whose expression follows the factor's most closely across public RNA-seq samples

Co-expressed genes (300):
SALL2, SOX2, IGF2BP1, LIN28A, LRRN1, FZD7, QKI, TRIM71, SEMA6A, SOX21, CECR2, FGFR1, PODXL, RCOR2, TEAD2, ZNF532, LRIG1, RGMA, CACHD1, VANGL2, HIP1, GPC4, ADGRL2, SMO, MARCKSL1,
MYH10, AIF1L, NLGN4X, NEO1, PHC1, VRTN, NES, CDH2, WSCD1, HNRNPA1, CACNG7, IGF2BP3, NLGN2, LLGL1, PTPRS, PTPN13, SALL3, CBX5, RHBDL3, GLI2, MEGF10, SFRP1, PRTG, PTPRZ1, SOX9,
ZNF423, ZIC3, TCF7L1, GLI3, ANOS1, DPYSL3, SEPHS1, AASS, CADM4, AUTS2, SLC16A1, ACVR2B, FBN3, EXTL3, NASP, ZSCAN10, CBX2, TCF12, NT5DC2, GPM6B, FGFBP3, PTCH1, SALL4, DDR1, IPO5,
PSIP1, CRB2, GLDC, SLC7A3, CSPG5, DNMT3B, POU3F2, MPDZ, DCLK2, TSPAN11, ZNF608, IGDCC3, SMARCC1, CNTFR, KIF1B, ROBO1, SEPTIN2, PAICS, QSER1, ETV1, SLC1A3, RND2, LOC102724560, ENAH, PHLPP1,
HES3, ABI2, WASF3, ATP1B2, RFX4, CHD7, FRAS1, PSRC1, HMGA2, LRP6, FAM181B, BCL9, MAGED4B, NTRK2, GJC1, CKB, ALDH7A1, C13orf42, TRIM24, ID4, CKAP5, CLDN6, ILF3, HMGCS1, ZIC5,
ILDR2, TUBB, PTPRG, SDK2, ANXA11, SINHCAF, BOC, APELA, HMGB3, CORO2B, ZIC2, CNMD, SPRY4, LGR4, MARCKS, POU3F3, TRIB2, B4GALNT4, MAGI1, RBPMS2, GTF2IP4, YWHAE, EFS, EFNB2, ADGRA3,
GRIK3, ABAT, PLEKHG4B, MBNL1, FREM2, LRRK1, SLC35F1, SELENON, TTYH1, ADGRV1, FMNL2, GREB1L, NCAN, KLHL23, FAM168A, KLHDC8A, KDM1A, LRP4, SEPTIN11, PCDHGC3, HS6ST1, HNRNPA0, SDC3, DBN1, LIN28B,
FERMT2, PHC1P1, TMEM47, FZD3, CGNL1, MYEF2, SPRED1, USP44, GAREM2, TENM4, NPAS3, PRRC2B, CELSR2, DTX4, GRIK5, HHLA1, STAT6, HMGB1, PTPRD, GTF2I, SCRN1, DCHS1, GPRC5B, PLP2, NONO,
DZIP1, TMEFF1, PLCG1, PRDM14, L1TD1, ZNF462, PCDH18, FOXG1, GFAP, PSAT1, FBXL7, JAM2, GJA1, FZD2, IL17RD, TAGLN2, FABP7, POU5F1, CSRP2, TERF1, ADD2, TET1, PHGDH, ZMYM3, CBX1,
FAM131B, CA14, MLC1, CYP2S1, MAGED1, CRIPTO, MEGF8, ARPC1B, ZFP42, FGD1, OLFM2, FAT3, ELF4, LAPTM4B, HNRNPA2B1, GPT2, POU2F1, MID1, SYNGAP1, PFN2, GOLM1, SYT11, AFDN, SPSB4, CTNND2,
ARNT2, ABHD12B, ADCYAP1R1, SRGAP2, TJP1, LIFR, OAZ1, IGLON5, LIX1, JAM3, SYT6, KIAA1958, DPYSL5, PMP2, EHBP1L1, SFRP2, VAMP8, RAC2, MACROH2A2, COL26A1, TMEM132B, LRRFIP1, FADS2, ARMCX2, STOX2,
NR6A1, PIMREG, ITM2C, XPO1, TYRO3, LCP1, IGF2BP2, CCND2, SOX1, NUCKS1, NTN1, TUBB2B, BUB1, ITGB8, SFPQ, PTMS, FEZ1, BEND3, WWC2, PSD4, SNCAIP, CAST, COL4A5, PARP1, MSH6
